Relations of Homo sapiens ANKRD30BP2 in MSigDB transcription factor motif sets, through Pathway Commons

ANKRD30BP2 has its expression controlled by DBP.